Organism: Mus musculus
Source: miEAA, miRTarBase mature

microRNAs (3):
mmu-miR-181a-5p mmu-miR-182-3p mmu-miR-758-3p

microRNA set: Rtn4
